# polynucleotide 5'-hydroxyl-kinase activity

Organism: Candida parapsilosis CDC317
Source: Gene Ontology annotations
Aspect: molecular function
Evidence codes: IEA electronic annotation

Catalysis of the reaction: NTP + 5'-dephosphopolynucleotide = NDP + 5'-phosphopolynucleotide. The polynucleotide may be DNA or RNA.

Genes annotated directly (1):
- CPAR2_503310 (cleavage polyadenylation factor subunit): enables, IEA

Identifier: GO:0051731
Synonyms: 5'-dephosphopolynucleotide kinase activity; 5'-hydroxyl polynucleotide kinase activity; polynucleotide 5'-hydroxy-kinase activity; polynucleotide 5'-hydroxyl kinase (phosphorylating) activity
Parent terms: is a phosphotransferase activity, alcohol group as acceptor; is a nucleobase-containing compound kinase activity
